deadenylation-dependent decapping of nuclear-transcribed mRNA
Canis lupus familiaris, Gene Ontology annotations

Cleavage of the 5'-cap of a nuclear mRNA triggered by shortening of the poly(A) tail to below a minimum functional length.

Identifier: GO:0000290
Synonyms: deadenylation-dependent decapping of nuclear mRNA; deadenylylation-dependent decapping
Parent terms: is a nuclear-transcribed mRNA catabolic process; is a mRNA methylguanosine-cap decapping; part of nuclear-transcribed mRNA catabolic process, deadenylation-dependent decay
Aspect: biological process
Evidence codes: IBA biological aspect of ancestor; IEA electronic annotation

Genes annotated directly (4):
- CNOT7 (CCR4-NOT transcription complex subunit 7): involved in, IEA
- DCP1A (decapping mRNA 1A): involved in, IEA
- DCP1B (decapping mRNA 1B): involved in, IEA
- LSM1 (LSM1 homolog, mRNA degradation associated): involved in, IBA; IEA

Genes annotated directly: involved in, IEA; IBA (4):
- DCP2 (decapping mRNA 2)
- DCPS (decapping enzyme, scavenger)
- PATL1 (PAT1 homolog 1, processing body mRNA decay factor)
- PATL2 (PAT1 homolog 2)
